# MP_ABNORMAL_NEUTROPHIL_MORPHOLOGY

Organism: Mus musculus
Source: MSigDB 2026.2.Mm, Mammalian Phenotype Ontology

any structural anomaly of the immature or mature forms of a granular leukocyte that in its mature form has a nucleus with three to five lobes connected by slender threads of chromatin, and cytoplasm containing fine inconspicuous granules and stainable by neutral dyes

Members (518):
Mecom, Clcnkb, Trim31, Esr2, Lgals9, Trem1, Epg5, Cdh5, Atn1, Eng, Il2ra, Ccdc183, Clec10a, Nrxn1, Ociad1, Tmem268, Ugcg, Cxcr4, Tagln2, Stx11, Apex2, Bcs1l, Hif1an, Fam221a, Klhdc2,
Apbb1ip, Trex1, Jam3, Ptpn6, Slc7a7, Afap1l2, Bnc1, B4galt1, Col1a2, Usp21, Dicer1, Cib1, Mfsd1, Plau, Cyp1a1, Gnai2, Sox21, Ptgs2os, Zfp207, Cd300a, Clic5, Pik3r6, Prtn3, Arhgap21, Ppp2r5c,
Zfp771, Pomt1, Krt8, Fhip1b, Cr2, Man2b2, Ldha, Adipor2, Cxcl15, Plscr1, Sh2b3, Il23a, Pkhd1l1, Itgam, Ltbp3, Fasl, Fam151b, Epdr1, Stk24, Tlr5, Sele, Prf1, Ajuba, Setx, Zfp36,
Rac2, Socs3, Zdhhc12, Zbtb46, Il1r1, Il17a, Ppp1r17, Dsg3, Fkbp5, Nlrp12, Plcl2, Pilra, Chrna5, Bscl2, Sbf1, Plac8, Spata24, Itgal, Macroh2a1, Sos1, Nod2, Ing4, Parp12, Chordc1, Ache,
Slc33a1, Avp, Lpin3, Npas2, Mtor, Stra6l, Dnaaf9, Nbeal2, Cebpa, Timd6, 1700016L21Rik, Kiss1r, Cyp19a1, Adipor1, Lyn, Asah1, Ciz1, Gabarapl2, Setdb2, Tti2, Usp25, Podxl2, Il17ra, Chic1, Ccr4,
Dcc, Atp5if1, Trib1, Ampd1, Tspan9, Son, Cxcl9, Prkcd, Slc37a4, Flt3l, Cxcl5, Trp53, Ube2w, Usp45, Smc5, Atp6v0d1, Ifnb1, Cd59a, Cerk, Fgfbp3, Dcaf15, Kras, Ubox5, Gt(ROSA)26Sor, Il2rg,
Ptpn11, Mefv, Gm45837, Zfp36l2, Slc11a1, Sec63, Bhlhe41, Smoc1, Blnk, Itch, Atl2, Gpr17, Tnfaip8, Zrsr2, Ciao2b, Neil2, Tnf, Spi1, Pnma8b, Yod1, Jak3, Upf3b, Nampt, Rnf149, Bcl6b,
Raf1, Cftr, S100a9, Cdhr3, Bckdha, Il6st, Clca1, Ube2b, Fcgr3, Map3k9, Fbxo10, Fstl1, Rnase2a, Lcn2, Coasy, Tnip1, Camsap3, Rgl1, Kcnj9, Id1, Mospd2, Kera, Sftpd, Mfng, Lmbr1l,
Serpinb2, Sart1, Fbxo36, Gfi1b, Mfap5, Abcg5, Wnt4, Nckap1l, Pou2af1, Cnn2, Pik3c2a, Aqp1, Mki67, Hycc1, Syk, Git2, Il1rl2, Bach2, Arid4a, Adora2a, Thbs1, Usp54, Prps1, Cyrib, Trio,
Tcim, Ccl3, Nav2, Stk4, Pbx4, Lgals2, Sdhb, C3ar1, Hirip3, Tmem115, Dok7, Ppbp, Ikzf3, Egr1, Hr, Col17a1, Col4a5, Bdp1, Icam1, Mvk, Foxn1, Shisa6, Samd9l, Acvr2a, Snd1,
G6pc3, Zdhhc13, Spr, Camp, Emc8, Fnip1, Spz1, Ccl2, Nedd4l, Hddc2, Cd177, Gpr137b, Lum, Lmod3, Aars2, Nlrp3, Tcaim, Lepr, Fbn1, Ank1, Tmem127, Gfi1, Timp2, Pou2af3, Morc3,
Flnb, Tnfrsf1a, Plac9, Serpinb1a, Eef1d, C9orf72, Brd9, Sun1, Gfus, Peli1, Glrb, Nlrp1a, Hnrnph1, Vps33a, Cdh10, Mthfd1, Il17b, Wdr1, Selp, Csf3r, Ppp4c, Slc35c1, Mfap2, Mdm2, Ier3,
Kmt2a, Rag1, Pias1, Lig4, Diaph1, Phf8, Cd47, B4galnt2, Zswim1, Bag3, Inpp5k, Ltbr, Glra2, Zc3h12c, Synpo2, Scarb2, Adamdec1, Cdc42, Abcc2, Itgae, Gcnt4, Chrna7, Zeb1, Fzd9, Bmal1,
Tlx1, Tent5a, Ecm1, Fut4, Btk, Cacybp, Cebpe, Prkab1, Mpl, Pkd1, Selplg, Tifab, Phyh, Spred1, Mir223, Ccr2, Kcne1, Il36rn, Acoxl, St6gal1, Defb3, Tet2, Myh9, Lyst, Sh3tc1,
Cd40, Prdm11, Cilk1, Nsun5, Agtrap, Col4a3, Stat1, Myb, Kmt2e, Chst3, Arhgap15, Rap1gap, Tbx20, Cd74, Vtcn1, Armc2, Lage3, Ppm1n, Rbp1, Irf4, Zc3h12d, Abcb4, Mllt10, Riox2, Il10ra,
Tnfrsf11a, Cdc7, Bahd1, Spta1, Irag1, Prkdc, Rexo2, Crppa, Msn, Cabp1, Abce1, Slfn2, C5ar2, Hprt1, Cldn3, Cps1, Pla2g10, Gnpda1, Gmds, Susd6, Ffar2, Il5, F3, Gata1, Rabggta,
Metrn, Was, Fbxl19, Prpf3, Sdc4, Aspscr1, Ncoa2, Xrcc5, Cd19, Lta, Mir142hg, Mgrn1, Morrbid, Btc, Sfrp1, Dock2, Stim1, Arhgap25, Ticam1, Spink5, Kdm5a, Gnmt, Nsg1, Il22, Irak3,
App, Kbtbd3, Csf3, Ptprc, Cmklr1, Adgrl4, Pcsk9, Ace2, Nos3, Pik3cd, Dlgap2, Iqce, Myd88, Itgb2, C4b, Chia1, Nalcn, Akna, Pkn1, Commd9, Prex1, Abcg1, Zfpm1, Fbxw8, Adamts16,
Tet1, Zfp474, Sting1, Atp5mk, Pik3r5, Mgat4b, Duoxa2, Duox2, Usp32, Smpdl3b, Synj1, Rab27a, Fastk, Pik3cg, Lrrk1, Pfkfb2, Smad3, Cxcr2, Inpp5d, Asxl1, Pik3ap1, Gsn, Fas, Hax1, Zfp574,
Fes, C2cd3, Gsx1, Dpp4, Slc13a3, Ptch2, Fam3d, Sgpl1, Retnlb, Rtp3, Ly6a, Dtnbp1, C3, Rela, Notch3, Tmem121b, Cers1, Tor3a, Gimap5, Irf8, Dclre1c, Nexmif, Ehmt1, Zfp260, Nagk,
Fndc9, Lbr, Unc13d, Smap1, Plce1, Il2rb, Rasgrp1, Nudt15, Klk4, Gcnt1, Clec4e, Pfdn1, Timp1, Pank3, Cd82, Mllt6, Ppp1r18, Bcr

Exact source: MP:0005065
